Organism: Homo sapiens
Source: ChIP-Atlas target genes
Method: ChIP-seq peaks within 1 kb of the transcription start site, averaged over public experiments; at most 1,000 genes are listed

Genes ranked by mean peak score (1000):
MCC, NPAS4, XKR7, IQSEC3, TSGA10, C2orf15, ITM2C, IARS1, TMEM183A, SLC35D1, HTR5A, RAPH1, BCDIN3D, ZNF226, ZNF571, ZNF540, GLRA1, TAF6, CNPY4, RAB37, PDCD6IP, ACTR6, CELSR3, DPP8, RAD23A,
L1CAM, GMPS, CPLX2, HSPA4L, TTC31, UQCRB, WBP4, ELF1, RIMOC1, OPA3, TMEM192, SLC10A7, NBEAL1, RAB5C, ESRRA, PCYOX1, ABAT, ATP7B, ALG11, NSUN4, CNTROB, ACOT1, SLC29A2, SCRT1, PSTK,
CMPK1, GTF2H4, EXO5, EPHA10, ZBTB24, RANBP3, RARS1, CHGB, BARHL1, PSMA6, DCLRE1B, AP4B1, ZMYM5, ZNF852, SCRT2, PRAG1, OXTR, SNAP25, STRADA, MAPK8IP2, PRRC2B, NUDT2, KIF24, HSD17B11, PRELID3A,
GDAP1, ST6GALNAC6, ABI2, RHPN1, RAD52, NLK, KCNK12, C6orf89, CCDC126, HPS6, PSMC3, TUFM, SH2B1, INSM2, DSC2, HPS3, LHFPL5, SEMA6A, CRLF3, MTRNR2L2, ZNF362, UBR4, NQO1, TEDC1, VKORC1,
AP1G2, ZNF286A, MEX3C, HPCA, AIF1, RB1CC1, ANO3, PNPLA3, CCDC92B, MSH6, SRP68, COA7, HFE, GRTP1, PPP2R3B, IFT57, B4GAT1, SLC49A4, RFC1, PDK3, UNC80, SNX33, SMG8, NDUFAF1, BPTF,
KIF15, KIAA1143, KDM3A, CCDC9, SST, POLH, ACYP2, ADH5, TOMM22, SPAST, PDE4C, RBBP9, NTSR2, SFT2D3, SEC23A, TMEM41A, PRR15, TNFSF9, METTL27, CHRNB2, AMD1, MAP3K5, C19orf67, NUMA1, CHRM4,
ANKAR, MTRNR2L8, SLC12A5, GDAP1L1, GAPVD1, NPPB, SLC17A5, TRIM65, SRRM3, CTBS, ZFP41, VWC2L, MMP24, FKBPL, IKZF3, HES3, ZSWIM9, LIG1, PTPRN, ANK1, MIER1, DNAI4, OGDHL, LEMD3, KATNA1,
REL, H4C12, EIF4A3, ATIC, FANCL, TIMM8A, ADAM10, SERPINI1, PDCD10, RPL26L1, TMEM181, RAB5IF, CCSAP, PPIL4, MYL5, ATP5ME, FASTKD4, ZNF846, NEIL2, KLF11, CYB5R4, NPTN, HHAT, PHF14, DUSP16,
YARS1, S100PBP, GRM1, DNAJC6, C2orf78, ATP6V0A1, VGLL2, MAP3K1, CDC6, SLC39A3, ABCC6, IFT140, CRAMP1, CCDC66, NFU1, DNAJC10, STMN3, PIGK, PTPA, CRAT, ENDOG, MAP3K14, VGF, PRRC2A, SCGN,
SLC30A6, MAN1B1, MAP3K20, CDKN2D, B4GALNT1, ECH1, TAX1BP1, PGBD5, ARHGEF16, TTI2, ZCCHC3, PTPRS, SVOP, FAM177A1, CDIP1, SH3TC1, SEC14L4, APOOL, IL17RA, TTC32, HSPA13, PPM1G, DHPS, BNIP3, FAAP20,
ZNF235, MAP3K7, EMC9, CD164, MARCHF4, GARRE1, PTPN4, NOP58, PIK3R4, DIS3L2, PCM1, PIK3R3, ZNF230, SEZ6, SLC35B3, KCNH6, RELA, CHGA, ENOSF1, WWP1, GRM2, ISY1, RELCH, PIGN, FAM227B,
DTWD1, TASP1, METTL21A, ABRAXAS2, LIPA, XPO5, CHD1L, TSHZ2, MMP15, OAF, ASB6, SRF, SLC7A6OS, PRMT7, SLC35E2A, SLC22A3, PDE1C, TRIM33, ZMYM2, USP45, CRH, ASAH1, TUBGCP3, FZD9, DKC1,
GAA, SLC24A1, OTUD6B, INTS14, TIGD1, EIF4E2, DNAJC15, RNF130, GCFC2, OSBPL11, FHIP1B, PMF1-BGLAP, PMF1, CCNC, PPP1R3E, HEMK2, BIRC2, DRAM2, CEPT1, GBE1, WDR93, TPH2, PEX11A, TIMELESS, CMTR2,
ZFP30, BICDL1, ANKRD36, CHMP2B, PYCR3, WASL, DCHS2, TINF2, RABGGTA, PMS2, HINFP, AIMP2, KMT2C, AP3B2, NT5E, AATF, ZNF71, SCAMP5, SPOP, PROCA1, GRIA2, GET3, DEF8, CCNE1, CTXN2,
OPRM1, EFCAB13, DPH5, SUPT3H, TAF5, ATP11A, RRM2B, PAICS, AFF1, SNRPG, RMND5A, NSUN5, SNAP23, ZNF207, NRSN1, ATRIP, PRKDC, MCM4, UFL1, H4C11, ODC1, LZTS2, KLHL25, HDAC2, MAGI3,
ADGB, C1orf115, HMG20B, TMTC3, INKA1, CEP290, FAM120B, ALS2, SKIDA1, IGF2R, DNASE2, WDR55, INTS10, TENT2, RPL15, NKIRAS1, EVI5, NARS1, VTA1, NMBR, HSF4, HMGA1, DTD2, RBMXL1, KYAT3,
SAR1B, TMEM179, HS3ST2, PELI1, FYCO1, CENPA, RNF122, ENO1, PUM2, PIGBOS1, PIGB, MED21, LDHA, SP6, ZNF232, UNC13A, USP14, AURKAIP1, RGS9, CDCA7, ATF7-NPFF, ATF7, HDDC2, SCFD1, GTF3C3,
ZNF500, SECISBP2L, ZC3H13, SCG2, S100A8, PMVK, ZNF101, PSMF1, CNPPD1, CCNT2, TCF7L2, CLVS1, PGM3, TMEM177, SYP, SLC25A10, ARL1, PPP1R3C, IL6ST, HBQ1, NMS, GANAB, ZNF589, RBM28, UBE2D1,
RNF215, NFE2L2, HBS1L, GOT2, CEP295, TRIM67, FXN, SIRT1, XKR4, MRPS31, MRTFB, ANKRD36C, ANKRD34C, PCNA, GPCPD1, MOCS3, DPM1, SPATA2, WWOX, TMF1, ZNF341, DAXX, HEXB, DNAJC11, ACTL6B,
MRPL38, ARHGEF7, AKAIN1, MTCH2, EPS8, PLEKHM3, KCTD18, TTC39C, GTF3C2, GPR158, NME6, ANKRD46, SCG3, CSTF1, AURKA, GPR39, TMEM18, SLC35E2B, ZNF260, SEC14L1, NRL, MFF, TMEM14A, SLC25A26, PAQR4,
GJA10, AXIN1, ATP23, RABEPK, AK7, IRAK2, TEKT1, USP12, SRBD1, UTP4, DERPC, CHTF8, NET1, TMX3, CCDC102B, EIF4EBP1, RFESD, MTMR4, VRK2, SRPK1, LTV1, GOLGA7B, ACSL6, G6PC3, FANCC,
PTGR2, MIA2, TMEM186, SEZ6L2, RFC3, PMM2, NEURL2, LRRC37A3, CTSA, ASPHD1, PARD6B, CPQ, KANSL3, BIRC6, RNF144A, SNRPB2, DPP9, BLOC1S3, AMER3, SLC25A21, LMCD1, ARPC1A, SLC35F5, TOMM34, PDRG1,
WDR36, EIF4EBP2, GPR6, RPL31, MAK16, ATP6V1B2, SMAD2, NDST2, NAA20, GOLGA8A, ZNF300, KCNH4, ZNF84, TMEM45B, NDUFV2, DPP10, RRP1B, LRRFIP1, HSF2BP, ANAPC11, ALYREF, TACC1, NECTIN2, CPNE4, OSBPL8,
CDK5RAP1, NEDD1, TNPO1, UBE2Q1, MAP3K13, HIBCH, AMZ2, XRN1, MYO6, NDUFAF5, ESF1, TRADD, LONP2, FBXL8, BPNT1, FRAT1, SAYSD1, RSPH3, TBC1D13, LPCAT3, PRKAB1, NSFL1C, ARHGEF28, CTR9, TRIM44,
SF3A2, PLEKHJ1, KIAA1586, EBPL, SLC38A1, SNRPB, PTMA, DCAF11, RANBP2, MIPOL1, TSPAN10, NPLOC4, ASCC3, STX16, GINS1, TRAPPC6B, CRB1, CTNNB1, POLR2J3, PDHA1, DAZAP1, WTAP, SOD2, DVL2, EPM2A,
ATP5F1E, GTF3A, CPNE9, MLH3, NID1, TMEM106B, ZSCAN30, STK25, GPR137, FILIP1L, BAD, ZNF337, LATS1, DIABLO, HEATR5A, WASHC2C, SYNDIG1L, DNAJB2, RPRD1A, FBL, RPGRIP1, NBPF1, INTS12, GSTCD, POLE4,
HLCS, NOL7, MRPL3, FAM133B, HRH3, HESX1, GLCE, APPL1, USP7, RIOK2, NPRL2, GIPC3, CYB561D2, ZFP14, LARP1, NABP1, PDLIM5, TMEM242, RUNDC3A, MTHFD2L, BSG, SRXN1, INKA2, EZH1, LUC7L2,
AGPS, TEP1, TMCC2, RNF11, CUL7, SELENOI, ADGRF3, TRMT11, THNSL1, POLG2, CYBC1, ZDHHC21, NUP214, POLR1D, LNX2, RPS7, BUD13, AP3S1, UBE2T, PDCD2L, ASAP1, SYS1, PGCKA1, TRIM37, SRP19,
RPLP0, SLC25A36, COPS6, CERS6, C8orf33, POPDC1, AAR2, HEATR1, GEMIN2, TXNRD1, PGRMC2, NDUFS7, ZNF839, KBTBD8, ANXA5, HAAO, ZCWPW2, SPAG4, ESYT3, DNAH10, AZI2, PREPL, CAMKMT, BAIAP2, CPPED1,
TVP23B, IRF9, AIP, TRNP1, HSCB, EAPP, CHEK2, BSN, IFNGR1, ERGIC3, UTP3, TEX14, RAD51C, PET117, KAT14, GSDME, FAM220A, RPAP1, HECTD1, CKMT1A, ABCF1, PUM3, PTDSS1, MTERF3, ABCA3,
PAM, KIAA1958, HNRNPA1L2, HSDL2-AS1, TAF1B, VPS33A, NIPA1, C16orf46, IPO4, DEPTOR, CCDC88A, TNFAIP1, RAC1, LOC389831, IFT20, TMED2, CCNL1, PRR3, LAMP1, KCTD2, GNL1, COX14, ATP5PD, WDSUB1, SOS1,
SLC25A19, FOXJ3, GTF2H2C_2, ITPRID2, FAM163B, USP4, STK35, PCCA, LRRC59, GRIN1, DNAJC21, TTI1, RPRD1B, COMMD1, CCT4, TARS3, SMPD3, PKP4, MTF2, FOXN2, TSLIG3B, DNPEP, CKLF-CMTM1, CKLF, ZNF792,
STXBP6, CC2D1A, BRME1, VPS9D1, C10orf88, TTC7A, TIPIN, SGTA, RPS27A, PPM1M, MCFD2, CLHC1, TDP2, ACOT13, ZC3H14, TTPAL, TSEN54, RBM45, PPT1, CASKIN2, NOC3L, ITGB3BP, EIF4A2, EFCAB7, APPBP2,
TRIB1, E2F6, CCNG1, UTP14A, TCFL5, C14orf119, ACIN1, NGEF, NCOA3, CSNK1A1, ARHGAP5, PEX3, NUDT7, ADAT2, H4C3, RPS6, PAPOLA, OXSM, NGLY1, HES6, CDC16, C1QTNF6, TBC1D19, STAT3, SNAPC3,
RTL10, MRPL44, GNB1L, FITM2, ZCCHC7, TFB2M, DYRK4, DDX1, CNST, USPL1, HMGB1, BBS5, TIRAP, SP5, THUMPD3, PALB2, NUDCD1, NEU4, DCTN5, ZC3H6, RBM18, MRRF, SF3A3, RBM12, FDPS,
FAN1, CPNE1, TMX4, SNX2, ARB2A, MED23, SYN1, NAE1, MOB4, DYNLT2, RNF14, ERMARD, DCAF8, NHERF1, E2F3, CIMIP6, PRR11, SERTAD1, QTMAN, PTP4A2, KEAP1, CAMKK2, CNPY3, SCAF8, PNPT1,
UTP11, MTERF2, RALGAPA1, RAD54L2, CALM1, ZNF354B, STX18, DBI, C2orf76, AKAP10, SNX14, SESN1, SCAPER, CEP57L1, TOMM5, NSG2, MOSMO, MC1R, DNAJA2, GTF2E2, EML4, DNER, SEC14L5, JRKL, HES4,
CSRNP2, CCDC82, XKR9, RETREG2, RAB1A, PSMA1, PDE3B, MED31, LACTB2, C17orf100, SNRNP35, PRTG, GTF2H2, ZNF254, KMT2B, PPP1R11, MRPL39, VBP1, TTL, TNKS2, RBSN, OGG1, NDUFA12, HDAC4, PRXL2A,
ESD, NANP, G2E3, E2F1, SPRYD4, RAD50, EXOC2, VPS29, STARD7, SCD, RAD9B, PARP4, GPR78, PDE11A, F7, ADAMTS7, NUP85, EGR1, AKAP19, AP3S2, RTN2, MRPL58, GMNN, EEF2K, ACBD3,
UBXN4, SRGAP1, PHF1, RPH3A, PPIG, MAML3, EBAG9, DDX56, PLEKHG4, MFAP3, FAM114A2, ZFAND3, THAP5, LNPK, DNAJB9, RWDD2A, ANO10, ADAM17, ABHD5, SNRPD1, OXA1L, DRD2, PEA15, LRRC8A, KYAT1

Factor: ZNF441 (zinc finger protein 441)
